# AC005498.3

Organism: Homo sapiens
Source: miEAA, NPInter precursor

microRNAs (4):
- hsa-mir-137
- hsa-mir-194-2
- hsa-mir-196a-2
- hsa-mir-98
